Organism: Homo sapiens
Source: Harmonizome dataset GeneRIF Biological Term Annotations
Set type: biological term
Association: gene-biological term associations from literature-supported statements describing functions of genes
Measurement: association by literature curation

Genes (580):
ABCB1, ABCG2, ABL1, ACKR3, ACSF3, ADAM28, ADGRE5, ADIPOQ, AFF1, AICDA, AIFM1, AKT1, ALK, ANGPT2, ANPEP, APEX1, AQP4, ARID3A, ATF5, ATG5, ATM, AURKB, AUTS2, B2M, BACH2,
BAD, BAG3, BANK1, BAX, BBC3, BCL10, BCL11A, BCL2, BCL2A1, BCL2L1, BCL2L11, BCL2L14, BCL3, BCL6, BCL7A, BIK, BIRC2, BIRC3, BIRC5, BIRC7, BLID, BLK, BLM, BLNK, BMI1,
BRAF, BRD2, BRD4, BTG1, BTG2, BTK, BTLA, CAMK2G, CARD11, CASP3, CBFA2T3, CBL, CCL17, CCL20, CCL21, CCL22, CCL5, CCN2, CCNB1, CCND1, CCND2, CCND3, CCNE1, CCNH, CCR6,
CCR7, CD14, CD160, CD180, CD19, CD1D, CD200, CD209, CD22, CD27, CD274, CD37, CD38, CD4, CD40, CD40LG, CD44, CD46, CD5, CD7, CD70, CD79A, CD79B, CD81, CD8A,
CD99, CDA, CDC7, CDH1, CDK1, CDK6, CDKN1A, CDKN1B, CDKN1C, CDKN2A, CDKN2B, CEBPA, CES2, CFAP69, CFLAR, CHEK2, CIITA, CIP2A, CLLU1, CNR2, CR1, CR2, CREBBP, CREBL2, CRLF2,
CSNK1A1, CSNK2A1, CT45A1, CTNNB1, CXCL10, CXCL12, CXCL13, CXCL8, CXCR3, CXCR4, CXCR5, CYBA, CYBB, DAPK1, DBN1, DCLRE1C, DCN, DIABLO, DLX3, DMD, DNMT3B, DOCK8, DOK1, DPP4, DUSP16,
EBF1, EBI3, EED, EGFR, EGLN3, EIF2AK2, ENO2, EP300, EPAS1, EPHX1, EPO, ERCC2, ESRRA, ETS1, ETV6, EZH2, F8, FABP7, FAM167A, FAS, FBXO10, FBXW7, FCER2, FCGR2A, FCGR2B,
FCGR3A, FCRL1, FCRL2, FCRL3, FCRL4, FCRL5, FCRLA, FGF2, FGFR3, FHIT, FLCN, FLI1, FLT1, FLT4, FMOD, FNIP1, FOXM1, FOXO1, FOXP1, FOXP3, G6PD, GAB1, GAD2, GAS5, GAS6,
GATA2, GCSAM, GLI1, GLI2, GLI3, GNA13, GNLY, GPR183, GRB2, GSTA1, GSTM1, GSTP1, GSTT1, H3-4, H4C16, HAMP, HDAC1, HDAC2, HDAC3, HDAC6, HES1, HGFAC, HIC1, HIF1A, HLA-B,
HLA-DOA, HLA-DOB, HLA-G, HMOX1, HOXA10, HOXA7, HOXA9, HOXB4, HSPA8, HTRA2, HVCN1, ID3, ID4, IDO1, IFN1@, IFNAR1, IFNG, IFNGR1, IGFBP7, IGH, IGHD, IGHM, IGHV3-7, IGHV4-34, IGHV4-59,
IGK, IGL, IKBKB, IKZF1, IL10, IL10RA, IL10RB, IL11, IL12RB2, IL13, IL15RA, IL18, IL2, IL21, IL21R, IL22, IL24, IL2RA, IL3RA, IL4, IL4I1, IL4R, IL5, IL6, IL6R,
IL6ST, IL7, IL7R, IL9, IL9R, INCENP, IRAK4, IRF4, IRF5, IRF8, ITGA4, ITGAE, ITGAM, ITGAX, ITGB1, ITGB2, JAK1, JAK2, JAK3, JAM3, JUNB, KAT2B, KCNQ1, KCNRG, KDM6B,
KDR, KDSR, KIF2A, KIR3DL1, KIT, KLF4, KMT2A, KMT2D, LCP1, LDHA, LEF1, LEPQTL1, LEPR, LGALS3, LIF, LITAF, LMO1, LMO2, LPL, LRP6, MAGEA3, MALT1, MAP3K14, MAP4, MAPK1,
MAPK3, MCL1, MCM3AP, MDM2, MEF2B, MEIS1, MERTK, MET, MFHAS1, MGMT, MICA, MICB, MIR125B1, MIR126, MIR127, MIR142, MIR143, MIR146A, MIR146B, MIR150, MIR155, MIR15A, MIR16-1, MIR17, MIR181A2,
MIR185, MIR196B, MIR21, MIR223, MIR23A, MIR24-1, MIR28, MIR29B1, MIR320D1, MIR34A, MIR361, MLH1, MLLT11, MME, MMP9, MNDA, MRE11, MS4A1, MSC, MSH2, MSN, MTHFR, MTOR, MTR, MUM1,
MYB, MYC, MYD88, MZB1, NBN, NCAM1, NEWENTRY, NFATC1, NFKB1, NFKB2, NFKBIA, NFKBIZ, NKX2-1, NKX2-5, NME1, NOS2, NOTCH1, NOTCH2, NRAS, NT5E, NUCLEOLIN, ONECUT2, ORC4, P2RX7, P2RY8,
PARP1, PAX2, PAX5, PAX7, PAX8, PCDH10, PDCD1, PDCD1LG2, PDE4B, PDE7B, PEBP4, PEG10, PGR, PHB1, PHLPP1, PIK3CA, PIK3CD, PIK3CG, PIM1, PIM3, PLAGL1, PLCG2, PLK1, PMS1, PNP,
POLM, PON1, POU2AF1, POU2F2, PPP2CA, PRAME, PRDM1, PRDM2, PRKAA1, PRKCB, PRKCD, PRKD3, PROM1, PRRC2A, PTEN, PTGS2, PTPN1, PTPN11, PTPN2, PTPN6, PTPRC, PTPRJ, PTX3, PVT1, RAD50,
RAG1, RAG2, RANBP2, RB1, RCSD1, REL, RELA, RFTN1, RHOH, RIPK4, RNF31, ROR1, RPS6, RPS6KB1, RUNX1, RUNX1T1, S1PR1, S1PR2, SDC1, SEC31A, SEMA4D, SEPTIN10, SERPINA1, SERPINA9, SET,
SF3B1, SH2B3, SH2D1A, SH3KBP1, SHH, SHMT1, SIK2, SIRT1, SLAMF1, SLC2A1, SNAI1, SNAI2, SOCS1, SOCS3, SOX11, SP110, SPACA3, SPANXB1, SPARC, SPI1, SPIB, SPN, SPRED1, SPRR1A, SPRY2,
ST14, STAT1, STAT3, STAT5A, STAT6, STK11, STK38, STK39, SYK, TARDBP, TBC1D10C, TBL1XR1, TBX21, TCF3, TCL1A, TERT, TET2, TGFB1, TGFBR2, TIMP1, TLR2, TLR4, TLR5, TLR7, TLR9,
TNF, TNFAIP3, TNFRSF10A, TNFRSF10B, TNFRSF13B, TNFRSF13C, TNFRSF14, TNFRSF17, TNFRSF1A, TNFRSF8, TNFRSF9, TNFSF13, TNFSF13B, TNFSF9, TNIP1, TNIP2, TNIP3, TOP2A, TP53, TP63, TP73, TPM3, TPO, TRAF1, TRAF2,
TRD, TRG, TXN, TXNIP, TYMS, UCHL1, UCK2, UGT1A1, ULBP2, VAV1, VDR, VEGFA, VEGFC, VEGFD, VPREB3, WAS, WNT3A, WWC1, XBP1, XCR1, XIAP, XRCC1, YBX1, YY1, ZAP70,
ZEB1, ZFYVE9, ZMIZ1, ZNF385B, ZNF521

Gene set: bcell
